# wound healing, spreading of epidermal cells

Organism: Homo sapiens
Source: Gene Ontology annotations
Aspect: biological process
Evidence codes: IBA biological aspect of ancestor; IDA direct assay; IEA electronic annotation; IEP expression pattern; IMP mutant phenotype; ISS sequence or structural similarity; NAS non-traceable author statement

The migration of an epidermal cell along or through a wound gap that contributes to the reestablishment of a continuous epidermis.

Genes annotated directly (14):
- ITGB5 (integrin subunit beta 5): involved in, NAS PMID:19693543
- LRG1 (leucine rich alpha-2-glycoprotein 1): acts upstream of or within, IMP (occurs in skin epidermis) PMID:32887674 | involved in, IBA
- PLET1 (placenta expressed transcript 1): involved in, ISS; IBA
- ITGAV (integrin subunit alpha V): involved in, NAS PMID:19693543
- ACVRL1 (activin A receptor like type 1): involved in, IMP PMID:12453878
- HBEGF (heparin binding EGF like growth factor): involved in, IEA
- ADAM17 (ADAM metallopeptidase domain 17): involved in, IEP PMID:14970227
- WNT7A (Wnt family member 7A): involved in, IDA (occurs in corneal epithelial cell) PMID:15802269
- ITGA5 (integrin subunit alpha 5): involved in, IEP PMID:14970227; NAS PMID:22451694
- ITGB1 (integrin subunit beta 1): involved in, NAS PMID:22451694
- COL5A1 (collagen type V alpha 1 chain): involved in, IMP PMID:18305566
- ITGB3 (integrin subunit beta 3): involved in, NAS PMID:19693543
- ARHGAP24 (Rho GTPase activating protein 24): involved in, IBA
- MMP12 (matrix metallopeptidase 12): involved in, IDA (occurs in corneal epithelial cell) PMID:15802269

Complexes and other annotated entities (3):
- Integrin alpha5-beta1 complex: involved in, NAS PMID:22451694
- Integrin alphav-beta5 complex: involved in, NAS PMID:19693543
- Integrin alphav-beta3 complex: involved in, NAS PMID:19693543

Identifier: GO:0035313
Parent terms: is a wound healing, spreading of cells
